Transcription factor: ZNF711 (ZFX family zinc finger ZNF711)
Species: Homo sapiens
Database: DoRothEA, low-confidence levels D and E
Confidence scale: A (highest, curated) to E (lowest, predicted from motifs or co-expression)

Confidence E, positive mode of regulation (430):
ABCA5, ACADL, ACO1, ACSF2, ACTR1A, ADAM22, ADAMTSL3, ADRM1, AFDN, AGBL2, AGRN, AHCYL2, AKAP9, ALCAM, ALDH7A1, ALS2CL, ANK3, ANKMY1, ANKRD13A, ANKRD36B, ANKRD6, ANO9, AP1G2, APBA1, APPL2,
ARAP2, ARHGAP32, ARHGAP44, ARHGEF9, ARK2C, ARMCX4, ARMCX5, ARNT2, ARSD, ATP10D, ATP13A4, BCL11A, BCL7B, BEX2, BEX4, BPHL, BRME1, BRSK1, BTC, CACNA1D, CACNA1F, CAPN6, CARMIL1, CARMIL3, CARNS1,
CASK, CASP2, CCDC120, CCDC138, CCDC191, CCDC68, CCDC69, CCL28, CCSAP, CD46, CDC42BPG, CDHR1, CDS1, CELSR2, CENPC, CENPK, CEP126, CFAP43, CGNL1, CHD3, CHD6, CHMP4C, CHODL, CLASP2, CLCN5,
CLSTN1, CLXN, CLYBL, CNNM4, CNTN1, COL16A1, COL21A1, COL4A5, COL7A1, COL9A1, COL9A2, CPLANE1, CRACR2A, CRISPLD1, CUL4B, CYP4F12, DCST1, DENND11, DENND1B, DIXDC1, DLG2, DLG3, DMC1, DMKN, DOK6,
DOP1A, DRAP1, EEIG1, EFHC1, EFNB3, EIF3I, EIF4EBP1, ENPP5, ENTPD2, EPHA10, EPHB6, ERBB2, ERBB3, ERMAP, ETNK1, ETV4, FAM110C, FAM133A, FAM161A, FAM167A, FANCL, FGFR2, FGFR3, FMO4, FMO5,
FRMD4B, FRMD6, FRRS1L, GDAP1, GINS2, GLT8D2, GNB5, GOLGA6L9, GOLGA8A, GPATCH4, GPI, GPLD1, GPRASP1, GPRASP2, GPRIN2, GRAMD1C, GRAMD2A, GRAMD2B, GRID2IP, GRIK2, GSTA4, GSTO2, GUCY2C, GULP1, HCN3,
HELLS, HHAT, HLF, HMGN1, HMGN5, HOOK1, HSD11B2, HTR4, ICA1L, IFITM2, IFRD2, IFT80, IGSF3, IL17RE, IL20RA, INTS6L, IP6K2, ITGB8, KCNAB3, KCNH8, KCNJ5-AS1, KCTD1, KDM6A, KIAA1217, KIAA1755,
KIF1C, KIF21A, KIF22, KY, L3MBTL1, L3MBTL4, LAMP5, LARGE2, LASP1NB, LDOC1, LGR4, LGR6, LIG1, LMO7, LRP6, LRRN2, LSAMP, LY75, LYPD6, MACC1, MAGEE1, MAGI1, MAP3K1, MAP7D1, MBIP,
MBNL3, MBOAT1, MBOAT2, MDK, MED14, MEGF10, MEIS2, MGME1, MPPE1, MREG, MST1, MTMR1, MTMR11, MTMR3, MYCL, MYH10, MYO10, MYO5B, MYO5C, N4BP2, NAALADL2, NAB1, NALCN, NAP1L2, NAP1L3,
NBPF14, NCOA2, NDUFAF2, NEO1, NFRKB, NHLRC3, NHSL3, NINL, NIPAL2, NIPSNAP1, NKPD1, NOXA1, NPM2, NPNT, NR3C2, NSUN7, NUDT10, NUP62CL, NYNRIN, OBSCN, OBSCN-AS1, OCA2, OCLN, OFD1, OVCH2,
OXER1, PAK1, PARD6G, PARVB, PATJ, PCBD2, PCDH7, PCLO, PDE6B, PEG10, PFDN2, PGAP3, PHKA2, PIK3C2G, PITPNM3, PKN2, PLA2R1, PLCH2, PLD5, PLEKHA5, PLEKHA6, PLEKHG4, PLIN2, PLLP, PNMA3,
PODNL1, POF1B, PON3, PPIP5K2, PPP2R2B, PPP2R3A, PRKCZ, PROM1, PRSS12, PSD2, PSIP1, PSMA7, PSMD8, PTCH1, PTK7, PTN, PTPN21, PTPN3, PTPN4, PTPRD, RAB11FIP4, RAB27B, RAB40B, RABGAP1L, RADX,
RALGPS1, RAP1GAP, RBM41, RCAN3, RCOR3, REEP1, RELCH, REPS1, REST, RGS7BP, RNF170, RNF43, ROBO2, RPS6KA6, RSPH1, RTKN2, SALL2, SAMD12, SAMD5, SBK1, SCN2A, SCN8A, SDR42E1, SEMA4D, SEMA4G,
SEMA5A, SEMA6D, SENP7, SEPSECS, SF3B1, SGK3, SGSM1, SH3RF2, SH3YL1, SHTN1, SLC16A5, SLC16A9, SLC18B1, SLC22A17, SLC25A40, SLC35F3, SLC44A3, SLC44A5, SLC52A1, SLC9C1, SLF2, SLFN13, SLITRK5, SLX4IP, SMIM10L2A,
SMIM10L2B, SMO, SNX30, SORL1, SOSTDC1, SOX6, SPIN1, SPIN4, SPTLC3, SRGAP3, SRPX2, SSX2IP, ST6GAL2, STARD5, STOX2, SULT1A1, SUSD4, SYNGR1, SYTL2, TAB3, TADA1, TARBP1, TBC1D32, TCEAL5, TCEAL7,
TENT5C, TEX9, TFE3, THSD4, THUMPD2, TIA1, TMEM168, TMEM237, TMEM255A, TMEM37, TMEM98, TNFRSF19, TOM1L2, TOP6BL, TRIM17, TRIM2, TRIM45, TRMT2B, TRMT9B, TRPC1, TRPM3, TRPV6, TSLIG3C, TSPAN6, TSPOAP1,
TSPYL4, TTC34, UNC80, VANGL2, VASH2, VMA22, VPS36, VSIG10, VSNL1, VWDE, WDFY2, WDR31, WLS, ZC2HC1A, ZC3H12B, ZDHHC15, ZDHHC6, ZFP28, ZMYM4, ZNF185, ZNF33A, ZNF440, ZNF536, ZNF675, ZNF75D,
ZNF776, ZNF821, ZNF827, ZNF846, ZSWIM5
